# lactate transmembrane transport

Organism: Escherichia coli K-12
Source: Gene Ontology annotations
Aspect: biological process
Evidence codes: EXP inferred from experiment

The process in which lactate is transported across a membrane. Lactate is 2-hydroxypropanoate, CH3-CHOH-COOH; L(+)-lactate is formed by anaerobic glycolysis in animal tissues, and DL-lactate is found in sour milk, molasses and certain fruit juices.

Genes annotated directly (2):
- lldP (lactate/glycolate:H(+) symporter LldP): acts upstream of or within, EXP PMID:11785976; EXP PMID:8407843
- glcA (glycolate/lactate:H(+) symporter GlcA): acts upstream of or within, EXP PMID:11283302

Identifier: GO:0035873
Synonyms: lactate membrane transport
Parent terms: is a lactate transport; is a carboxylic acid transmembrane transport
